Organism: Homo sapiens
Source: miEAA, NPInter mature

microRNAs (4):
- hsa-miR-204-3p
- hsa-miR-211-3p
- hsa-miR-219a-5p
- hsa-miR-4782-5p

microRNA set: NONHSAG031853
